microRNA set: positive regulation of macrophage proliferation (GO:0120041)
Species: Rattus norvegicus
Database: miEAA, GO Annotations indirect mature

microRNAs (2):
rno-miR-34a-3p rno-miR-290
